Organism: Homo sapiens
Source: Alliance of Genome Resources disease annotations
Evidence codes: IAGP association of genotype and phenotype

Associated genes (3):
- BLNK (B cell linker): implicated, IAGP PMID:10583958
- BTK (Bruton tyrosine kinase): implicated, IAGP PMID:8162018
- LRRC8A (leucine rich repeat containing 8 VRAC subunit A): implicated, IAGP PMID:14660746

Further genes annotated to more specific terms (36):
SH3KBP1, IL21R, TNFRSF13B, SEL1L, SLC39A7, CD79A, IL21, SEC61A1, MS4A1, PECAM1, TNFRSF13C, OAS1, PRKCD, TNFRSF11A, IGLL1, CR2, NFKB1, HLA-DQB1, CD19, TCF3, NFKB2, CD81, DCLRE1C, IGHM, HYOU1,
LRBA, FCGR2A, MBL2, SPI1, PIK3R1, IRF2BP2, ADA2, IKZF1, ADA, ICOS, CD79B

Disease: agammaglobulinemia
A B cell deficiency that is caused by a reduction in all types of gamma globulins.
Identifier: DOID:2583
Synonyms: agammaglobulinemias; hypogammaglobulinemia; hypogammaglobulinemias; mu heavy chain deficiency
Parent terms: is a monogenic disease; is a lymphoproliferative syndrome; is a B cell deficiency; is a blood protein disease
Child terms with annotated genes: agammaglobulinemia 4 (1); isolated growth hormone deficiency type III (1); immunodeficiency 100 (1); neurodevelopmental disorder with hypotonia, poor growth, dysmorphic facies, and agammaglobulinemia (1); agammaglobulinemia 5 (1); agammaglobulinemia 2 (1); agammaglobulinemia 1 (1); agammaglobulinemia 3 (1); agammaglobulinemia 6 (1); agammaglobulinemia 7 (1); agammaglobulinemia 9 (1); agammaglobulinemia 10 (1); autosomal recessive osteopetrosis 7 (1); immunodeficiency 59 (1); common variable immunodeficiency (21); X-linked agammaglobulinemia (3); adenosine deaminase deficiency (2); Agammaglobulinemia 8 (1)
